# negative regulation of extracellular matrix disassembly (GO:0010716)

Organism: Homo sapiens
Source: miEAA, GO Annotations mature

microRNAs (1):
- hsa-miR-98-5p
